Organism: Homo sapiens
Source: Rat Genome Database disease ontology annotations
Evidence codes: IAGP association of genotype and phenotype

Genes annotated directly (1):
- DICER1 (dicer 1, ribonuclease III): IAGP from ClinVar PMID:17920623

Disease: adult cystic nephroma
A nephroma that is characterized as a localized, well-circumscribed multilocular tumor lined by hobnail epithelium.
Identifier: DOID:2673
Synonyms: benign cystic nephroma; cystic nephroma; multilocular cystic nephroma, mixed epithelial stromal tumour and renal epithelial stromal tumour
Parent terms: is a nephroma
